Disease: myositis
Species: Homo sapiens
Database: Alliance of Genome Resources disease annotations
Description: A myopathy characterized by muscle inflammation.
Identifier: DOID:633
Synonyms: focal myositides; Focal Myositis; Idiopathic Inflammatory Myopathies; Idiopathic Inflammatory Myopathy; Idiopathic Inflammatory Myositis; Infectious Myositides
Parent terms: is a myopathy; is a Inflammation
Child terms with annotated genes: polymyositis (36); inclusion body myositis (31); fibromyalgia (13); myositis ossificans (1); tendinitis (5)
Evidence codes: IAGP association of genotype and phenotype; IEA electronic annotation; IEP expression pattern

Associated genes (17):
- FCGR3A (Fc gamma receptor IIIa): implicated, IAGP PMID:19493236
- HGF (hepatocyte growth factor): marker, IEP PMID:8952317
- HLA-A (major histocompatibility complex, class I, A): implicated via orthology, IEA based on H2-K1 (Mmu)
- HLA-B (major histocompatibility complex, class I, B): implicated via orthology, IEA based on H2-K1 (Mmu)
- HLA-C (major histocompatibility complex, class I, C): implicated via orthology, IEA based on H2-K1 (Mmu)
- HLA-DQA1 (major histocompatibility complex, class II, DQ alpha 1): implicated, IAGP PMID:16609350; IAGP PMID:9550481; IAGP PMID:8814062; 1 more
- HLA-DQB1 (major histocompatibility complex, class II, DQ beta 1): implicated, IAGP PMID:17586554
- HLA-DRB1 (major histocompatibility complex, class II, DR beta 1): implicated, IAGP PMID:17586554; IAGP PMID:16609350; IAGP PMID:21125283
- HLA-E (major histocompatibility complex, class I, E): implicated via orthology, IEA based on H2-K1 (Mmu)
- HLA-F (major histocompatibility complex, class I, F): implicated via orthology, IEA based on H2-K1 (Mmu)
- HLA-G (major histocompatibility complex, class I, G): implicated via orthology, IEA based on H2-K1 (Mmu)
- HLA-H (major histocompatibility complex, class I, H (pseudogene)): implicated via orthology, IEA based on H2-K1 (Mmu)
- IL18 (interleukin 18): marker, IEP PMID:16968394
- IL1RN (interleukin 1 receptor antagonist): marker, IEP PMID:18251582
- PTPN22 (protein tyrosine phosphatase non-receptor type 22): implicated, IAGP PMID:18821667
- SRSF1 (serine and arginine rich splicing factor 1): marker, IEP PMID:16574722
- TNF (tumor necrosis factor): marker, IEP PMID:10399751

Further genes annotated to more specific terms (67):
AARS1 AARS2 ANGPTL2 ANXA11 BMP4 C3 CAT CCL2 CCN2 CCR2 CD36 CD40 CD40LG CFB CLU COMT CSNK1A1 CX3CL1 DAG1 EGF ELN FAS FMOD GNE GSTM1
HAVCR2 HNRNPA1 HNRNPA1L2 HNRNPA1L3 HNRNPA2B1 HNRNPA3 IFNG IL4 LRP5 LTA MBL2 MMP1 MMP9 MSI1 MSI2 MYH1 MYH13 MYH15 MYH2 MYH3 MYH4 MYH6 MYH7 MYH7B MYH8
OTULIN PMS1 POSTN PSMC5 ROBO1 SLIT2 SOD2 STAT4 THBD TLR2 TLR4 TLR9 TNFRSF1A TNFRSF1B TUBG1 VCP VDR
